vacuolar lumen
Homo sapiens, Harmonizome dataset GO Cellular Component Annotations 2025

The volume enclosed within the vacuolar membrane. (Gene Ontology, GO_0005775)

Link: http://amigo.geneontology.org/amigo/term/GO:0005775
Set type: cellular component
Association: gene-cellular component associations from curated gene annotations
Measurement: association by literature curation

Genes (164):
PA2G4, GLB1, MNDA, LGMN, SDCBP, HEXB, BCAN, TUBB4B, IFI30, C6orf120, NEU4, PTGES2, EGFL7, IDUA, SCGB1D1, GPC3, GPC6, AGA, CSF3, S100A7, RETN, GPC1, FABP5, CCT2, FUCA1,
PADI2, PRDX5, FUCA2, PRELP, ATP13A2, SERPINB13, SMPD1, HSPG2, ARSA, TTR, CTSG, IST1, PYGB, FMOD, ORM2, ACD, CAP1, MANBA, HSPA8, KERA, GAA, DNAJC3, FTL, CCT8, SCARB2,
GUSB, SERPINB3, NAAA, PRSS57, CUBN, LAMP2, DEFA3, OGN, LUM, NPC2, DCN, HSP90AA1, HPSE, VCP, RNASE2, GPC2, LYZ, PRSS2, ACTR2, SERPINA3, ANXA2, PRTN3, SGSH, NAT8, MAN2B2,
SFTPA2, PLAC8, DSN1, IDS, GM2A, GALNS, GNS, TXNDC5, ASAH1, PLD3, CTSA, MPO, GGH, NCAN, PPT2, GALC, MAPK1, CTSS, PSMD1, CSPG5, GRN, PYCARD, HEBP2, PPT1, GYG1,
ARHGAP45, ELANE, ACTR10, DYNC1H1, CD74, FAF2, HEXA, OMD, TINAGL1, DPP7, BPI, GZMB, SDC1, GPC5, ZNF395, GDI2, APOB, NAGLU, CTSL, GC, NHLRC3, IMPDH1, FRK, CTSD, CYB5R3,
MAN2B1, TCN2, VAT1, BGN, RNASET2, ANKRD44, GCA, CTSC, CHID1, RNASE3, CTSK, ADA2, DEFA1, ACLY, CTSF, SPAM1, SDC4, CPPED1, AGRN, TUBB, PRKCD, NAPRT, HRNR, VCAN, GPC4,
CSPG4, UNC13D, STK11IP, SDC2, TOLLIP, C3, CTSV, SDC3, CBLIF, TRAPPC1, GBA1, AZU1, ACAN, CREG1
